GO term: uridine nucleosidase activity
Species: Pseudomonas aeruginosa PAO1
Database: Gene Ontology annotations
Description: Catalysis of the reaction: H2O + uridine = ribofuranose + uracil.
Identifier: GO:0045437
Synonyms: uridine hydrolase activity
Parent terms: is a ribosylpyrimidine nucleosidase activity
Aspect: molecular function
Evidence codes: IBA biological aspect of ancestor; IEA electronic annotation

Genes annotated directly (1):
- nuh (nonspecific ribonucleoside hydrolase): enables, IBA; IEA
